GIGYF2 (Homo sapiens): relations recorded in MSigDB transcription factor motif sets

GIGYF2 has its expression controlled by ARNT; ATP12A; BACH1; CEBPA; E4F1; JUN; LEF1; MAX; MYC; MYOD1; PAX3; PAX4; REPIN1; SREBF1; TAL1; TCF3; TFAP4; YY1; ZBTB18; ZIC1.